Organism: Macaca mulatta
Source: Gene Ontology annotations
Aspect: biological process
Evidence codes: IBA biological aspect of ancestor; IEA electronic annotation; ISS sequence or structural similarity

Genes annotated directly (2):
- EGFR (epidermal growth factor receptor): involved in, IEA; ISS
- MTOR (mechanistic target of rapamycin kinase): involved in, IBA

Genes annotated directly: involved in, IEA (5):
LRRK2, PINK1, QSOX1, SMCR8, USP36

Further genes annotated to more specific terms (18):
- HTRA2 (HtrA serine peptidase 2)
- VPS13C (vacuolar protein sorting 13 homolog C)
- USP30 (ubiquitin specific peptidase 30)
- HDAC6 (histone deacetylase 6)
- CLEC16A (C-type lectin domain containing 16A)
- SCFD1 (sec1 family domain containing 1)
- PPTC7 (protein phosphatase targeting COQ7)
- TMEM39A (transmembrane protein 39A)
- PHF23 (PHD finger protein 23)
- LYPLA1 (lysophospholipase 1)
- SEC22B (SEC22 homolog B, vesicle trafficking protein)
- F7H478
- FEZ2 (fasciculation and elongation protein zeta 2)
- FBXL4 (F-box and leucine rich repeat protein 4)
- FEZ1 (fasciculation and elongation protein zeta 1)
- UBQLN4 (ubiquilin 4)
- TSPO (translocator protein)
- MTM1 (myotubularin 1)

GO term: negative regulation of macroautophagy
Any process that stops, prevents, or reduces the frequency, rate or extent of macroautophagy.
Identifier: GO:0016242
Synonyms: down regulation of macroautophagy; down-regulation of macroautophagy; downregulation of macroautophagy; negative regulation of starvation-induced autophagy
Parent terms: is a negative regulation of autophagy; is a regulation of macroautophagy
Regulates: negatively regulates macroautophagy
Child terms with annotated genes: negative regulation of autophagosome maturation (5); negative regulation of mitophagy (7); negative regulation of autophagosome assembly (10); negative regulation of aggrephagy (2)
